Transcription factor: KDM2B (lysine demethylase 2B)
Species: Homo sapiens
Database: ChEA3 tissue library, lung
Content: genes co-expressed with the factor in samples of this tissue

Co-expressed genes (300):
PABIR3, ZNF660, RP11-176H8.3, RP11-753C18.8, INKA2, RP11-488C13.1, MRPL49P1, H2AZP3, LCTL, GCNA, GNL2, RTP1, RP13-104F24.3, HDAC6, RP11-6J24.3, VPS33B, AIPL1, RPS23P6, ZNF611, KARS1P3, RP11-483G21.3, CHCHD5, CH507-9B2.9, KRTAP9-6, KCNJ11,
RABL2B, HTR7P1, DDX51, ZNF763, GPRASP3, YPEL1, TERF1P5, TRIM63, KCTD18, GRIK1, RPL29P25, ASB11, CACNB3, SAC3D1, ELOCP33, MTF1, CBX4, CTXND1, OAZ2, ZNF148, RPL26P37, SPATA31A7, AC092933.4, PRSS27, ARID3B,
GAL3ST1, OSGEP, AACS, WFDC8, RP11-162A23.5, ART3, THNSL1, GINS4, HAVCR2, ZNF554, SLC13A1, NCKAP5, MINDY2, PACSIN3, AC005752.10, CTD-2063L20.1, FRMPD1, ZNF431, MYO18A, ZCCHC9, CCDC62, ZNF347, TMEM44, IMP4, BCL2L14,
ZNF283, RP11-32B5.1, IAPP, RP11-796G6.1, MSS51, KHDC1, SLC35A3, GRAMD4P3, CASP9, HCAR1, TNFRSF13B, AQP6, AC009967.3, RP11-77H9.1, BCLAF3, ZNF962P, RPAIN, RP11-270M14.1, ZNF724, SLC35G5, AC016582.2, PANO1, PDILT, RP11-566K19.12, AC025335.1,
LY6G5B, ZNF70, NT5DC3, AP000347.2, AC016712.1, FBXL8, CREG2, RPL21P106, RPL24P2, MSH5, HMGB1P39, CDK19, CLCN3P1, STX7, AC022210.2, HSPD1P6, SLC6A16, NPAT, CCDC38, RP11-451M19.2, P3H4, KLHL25, RPL21P126, C2orf15, RANBP3,
DNAJC5G, CAPRIN2, FEM1A, EBPL, DNAJC5B, SVOP, LRRC37A17P, ALG9, RP1-228H13.1, LIX1, AUNIP, RPL13AP3, MPV17L, FRG2, DENND5B, RETREG2, TMEM220, AC005154.7, LAT2, KIF17, USP13, USP29, ACBD7, FKBP2, VKORC1L1,
G6PC2, HAP1, RP11-731J8.1, E2F3P2, ZNF8, CYP1A2, ACTR1A, KLHL35, NAIF1, ZNF599, AC110926.4, RMND5B, CDC42EP2, RPL15P2, AGBL4, DDB2, RP11-209M4.1, PCSK7, GALNT6, APAF1, BST1, POLR2J2, PRND, RDH13, TSEN54,
ZFP82, SLC25A16, MOCOS, RBM20, RP11-382D8.5, GGT5, C1QTNF2, CLN3, ODAPH, CEP112, DNAJC28, ARHGAP33, NLRX1, PSMD10P2, PRORSD1P, KRABD3, AC136616.1, CLDN16, GGA1, CTC-559E9.6, HSFY2, NOM1, ZNF275, ZNF101, ZNF689,
UEVLD, RAB42, LRRC57, PDZD7, CTD-2542C24.2, CHST9, PRELID3A, TMPRSS12, RP11-586D19.1, CMBL, FNDC4, EXOC8, RP11-248J23.5, TNNT2, TTLL2, GTF3C4, ACAN, IVD, HOGA1, LCAT, ACP7, SPRYD4, PIGW, SPIB, KCNG4,
SYNPO2L, RP11-722G7.1, DISP2, SSX1, NLRP8, HCN1, LSM11, RP11-234A1.1, MLIP, TTPAL, CIBAR1P2, FBXW12, EXOC3L2, NIPAL1, GAREM2, CYB5R2, RP11-305B6.1, RPL21P119, PCDHB16, CLHC1, HAUS3, FDXACB1, MRPL48, P2RX5-TAX1BP3, SLC30A8,
RPL32P3, LHFPL5, SPATA31C1, CCDC28A-AS1, SIX3, RP11-33O4.2, PEX26, MPP4, RP11-454F8.2, BRI3BP, SMARCC2, SLU7, ZCCHC8, BOLL, LRTM2, ZNF674, CATSPERG, ORAI2, ABI2, PMM2, ZNF764, ZNF585B, ZNF396, ZNF844, PKD1L2,
SLAMF6, VRK3, VENTXP4, TMEM186, PDXP, LRRN2, DNAJC24, MSL1, VWC2, RP1-34L19.1, ZNF99, TGFB1I1, RILPL1, CCDC74BP1, MARVELD3, CMC4, RP11-492M23.2, PAAF1, ZNF544, FUT2, ZBTB8A, SLC4A1AP, MPLKIP, DNAJC18, YAF2
